Organism: Homo sapiens
Source: Harmonizome dataset HPO Gene-Disease Associations
Set type: phenotype
Association: gene-phenotype associations by mapping disease genes to disease phenotypes
Measurement: association by data aggregation

Genes (7):
ABAT, CSPP1, FGFR2, GDF6, POMT1, VSX1, WASHC5

Gene list: posterior fossa cyst
A discrete posterior fossa cerebrospinal fluid (CSF) collection that does not communicate directly with the fourth ventricle. (Human Phenotype Ontology, HP_0007291)
Link: http://compbio.charite.de/hpoweb/showterm?id=HP:0007291
